Organism: Aspergillus nidulans FGSC A4
Source: Gene Ontology annotations
Aspect: molecular function
Evidence codes: IEA electronic annotation

Genes annotated directly (1):
- ANIA_10282 (damage-control phosphatase ARMT1 family protein): enables, IEA

GO term: fructose-1-phosphatase activity
Catalysis of the reaction: beta-D-fructose 1-phosphate + H2O = D-fructose + phosphate.
Identifier: GO:0103026
Parent terms: is a phosphatase activity
